Phenotype: Abnormal circulating free T4 concentration
Species: Homo sapiens
Database: Human Phenotype Ontology gene annotations
Description: A deviation from the normal concentration of free thyroxine (T4) in the blood circulation. Circulating T4 is almost entirely bound to specific transport proteins such as thyroxine-binding globulin (TBG) but it is the unbound (free) fraction that is able to enter tissues and exert effects.
Identifier: HP:0033076
Synonyms: Abnormal circulating free T4 level; Abnormal circulating free thyroxine level
Parent terms: is a Abnormal circulating thyroid hormone concentration
Child terms with annotated genes: Increased circulating free T4 concentration (5); Decreased circulating free T4 concentration (11)

Genes with this phenotype in their diseases (1):
- TRU-TCA1-1 (tRNA-SeC (anticodon TCA) 1-1): thyroid hormone metabolism, abnormal, 3 (OMIM:620198, 1/1)

Genes in whose patients this phenotype was looked for and not seen (1):
- ALB : hyperthyroxinemia, familial dysalbuminemic (OMIM:615999, 0/2)

Further genes annotated to more specific terms (15):
- CPE (carboxypeptidase E)
- NKX2-5 (NK2 homeobox 5)
- TBL1X (transducin beta like 1 X-linked)
- MADD (MAP kinase activating death domain)
- POU1F1 (POU class 1 homeobox 1)
- EEFSEC (eukaryotic elongation factor, selenocysteine-tRNA specific)
- OTX2 (orthodenticle homeobox 2)
- ALB (albumin)
- CDK4 (cyclin dependent kinase 4)
- KCNJ18 (potassium inwardly rectifying channel subfamily J member 18)
- GLI2 (GLI family zinc finger 2)
- THRB (thyroid hormone receptor beta)
- TG (thyroglobulin)
- SECISBP2 (SECIS binding protein 2)
- IRS4 (insulin receptor substrate 4)
